Organism: Homo sapiens
Source: miEAA, miRPathDB GO Biological process mature

microRNAs (2):
- hsa-miR-34a-5p
- hsa-miR-126-3p

microRNA set: negative regulation of NF-kappaB transcription factor activity
